Organism: Homo sapiens
Source: Enrichr library DepMap CRISPR GeneDependency CellLines 2023
Set type: genes whose CRISPR knockout reduces the fitness of a cancer cell line
Resource: https://depmap.org/

Genes (191):
ACACA ADSS2 AK2 AP1M1 AQP7 ARID2 ARL8B ATP1B3 BCL2 BET1 BRD7 BRPF1 C9orf78 CA5A CAB39 CACNB3 CAD CAMLG CBFB CCND2 CCND3 CD276 CDC25B CDK6 CEBPA
CEP131 CERS2 CHTOP CIT CLK2 CNN2 COG2 COG4 COXFA4 CPAMD8 CRYGD CTAGE9 CTC1 CTRB2 CYP4F11 DAZAP1 DDA1 DHODH DLST DPY19L2 DPY30 E2F3 EIF5AL1 EIF5B EMC4
FAM50A FBLIM1 FBXO7 FEM1A FPGS FURIN GART GET1 GFI1 GJA3 GNG5 GOLGA6L6 GON4L GPAT2 GTF2I H2AC8 HADHA HCN2 HEATR5B HMGN1 HNRNPA1L2 IFITM2 IGLON5 IMMT IMPDH1
IPPK IRF2BP2 IRS2 ITPK1 JAZF1 KCTD9 KIF14 KIFBP KRTAP10-9 KRTAP19-3 KRTAP4-3 KRTAP5-1 KRTAP5-3 LCE1B LDB1 LGALS9B LRRC37A2 LSM12 MAP1LC3B MARCHF5 MBTPS2 MED10 MED19 MED23 MED24
MED7 MICOS10 MT1G MTA2 MTHFD1 MTR MYB MYBL2 MYO1H NAMPT NDE1 NFE2L3 NRAS NRBF2 OR10A4 OR10C1 OR13F1 OR4C46 OR4K15 OR6C6 OR7G2 OR8A1 ORC3 PDS5A PFAS
PGM3 PI4KB PICALM PLG PPY PRAMEF18 PRAMEF20 PREX1 PRRC2A PTP4A2 PYM1 RAB14 RAB6A RAF1 RBM12 RBM33 RCOR1 REEP4 RPRD1B SDC1 SDHB SETD2 SETDB1 SFTA2 SH3GL1
SHOC2 SIAH3 SLC20A1 SLC25A38 SLC25A5 SLC35G3 SLC5A3 SLX9 SPACA7 SPATA31A7 SPTLC2 SPTSSA SSBP3 STX4 STXBP3 SUN5 SYNCRIP TACC3 TNNT2 TOX4 TRIM28 TSC1 TSC2 TSPYL5 TWF1
UBA5 UBAP2L UFC1 UFL1 UFM1 UMPS USP17L13 USP32 VPS52 VPS53 VPS54 ZC3H13 ZEB2 ZNF273 ZNF468 ZNF559

Gene list: AML-193
